# BL2667 (HDAC2)

Organism: Homo sapiens
Source: Harmonizome dataset NURSA Protein Complexes
Set type: protein complex
Association: protein-protein complex associations by identification of protein in complex recovered using IP-MS
Measurement: protein complex by immuno-precipitation followed by mass spectrometry

Genes (258):
ACTC1, ACTG1, AHCTF1, ALYREF, APLP2, ARHGEF2, ARID2, ARID4A, ARID4B, ARID5B, BBX, BRMS1, BRMS1L, C4B, CCAR2, CCNT1, CCT4, CCT5, CCT7, CCT8, CDC73, CDK2AP1, CDK2AP2, CDK9, CDYL,
CHD3, CHD4, CHD5, CKAP5, CLASP1, CLASP2, CNOT1, COPZ1, CSNK2A1, CSNK2A2, CSNK2B, CTBP1, CTBP2, CUX1, DBT, DCD, DDB1, DDX17, DDX39A, DDX5, DHX9, DIDO1, DLAT, DLD, DMAP1,
DNTTIP1, DSP, EEF1A1, EEF1A2, EEF1D, EFTUD2, EHMT1, EHMT2, EIF2S1, EIF4A1, EIF4A2, EIF4G1, EMSY, ERCC6, EWSR1, FASN, FLNA, FOXK1, FOXK2, GAPVD1, GATAD2A, GATAD2B, GSE1, GTF2I, GTF3C1,
H2BC17, HAPLN4, HCFC1, HDAC1, HDAC2, HIP1R, HLTF, HMG20A, HMG20B, HNRNPA0, HNRNPA1, HNRNPA2B1, HNRNPA3, HNRNPAB, HNRNPC, HNRNPD, HNRNPK, HNRNPM, HNRNPR, HNRNPU, HSP90AB1, HSPA1A, HSPA1B, HSPA1L, HSPA2,
HSPA5, HSPA6, HSPA8, HSPA9, HSPD1, IQGAP1, KDM1A, KIF23, KIFC1, KPNA1, KPNA2, KPNA4, KPNA5, L3MBTL3, LMNA, LUZP4, MAD1L1, MAPRE1, MATR3, MAX, MBD2, MBD3, MED31, MGA, MIDEAS,
MIER1, MIER3, MORC2, MSH6, MTA1, MTA2, MTA3, NCOR1, NOLC1, NONO, NPM1, NUMA1, NUSAP1, PARP1, PATL1, PBRM1, PCBP1, PCBP2, PDHA1, PDHB, PDHX, PELP1, PGBD3, PHF21A, PHF8,
PNO1, POLDIP3, POLR1G, POLR2A, PPP1CB, PPP1CC, PPP1R12A, PPP1R12C, PRC1, PRDX2, PRKDC, PRPF40A, PRPF8, PUF60, RACGAP1, RAVER1, RBBP4, RBBP7, RCOR1, RCOR2, RCOR3, RERE, RFC2, RFC3, RFC4,
RFC5, RIF1, RPA2, RPL18, RPL21, RPL23A, RPL5, RPL7, RPL7A, RPL8, RPLP0, RPS18, RPS3, RPS3A, RPS4X, RPS4Y1, RPS6, RPS8, RREB1, RUVBL1, RUVBL2, SAMD1, SAP130, SAP30, SEPTIN2,
SEPTIN7, SEPTIN9, SF3B1, SFPQ, SIN3A, SIN3B, SMARCA4, SMARCB1, SMARCC1, SMARCD1, SMARCE1, SNAI1, SNRNP200, SNRPB2, SNRPG, SPTAN1, SPTBN1, SSRP1, SUDS3, SYNCRIP, TBL1X, TBL3, TCF20, TCOF1, TOP1,
TOP2A, TP53BP1, TPR, TRPS1, TUBA1B, TUBA1C, TUBA3C, TUBA3E, TUBA4A, TUBB, TUBB2A, TUBB3, TUBB4B, TUBB6, TUBB7P, U2AF1, VIM, WDR5, WIZ, XRCC5, XRCC6, YBX1, ZEB1, ZHX1, ZMYM2,
ZMYM3, ZMYND8, ZNF217, ZNF219, ZNF516, ZNF592, ZNF609, ZNF687
